PYDC1 (Homo sapiens): relations recorded in curated interaction databases

PYDC1 interacts with DVL2 (BioGRID) [PMID 34299191]; PYCARD (IntAct) [PMID 17178784]; WDR82 (BioGRID) [PMID 20516061].